Organism: Homo sapiens
Source: Harmonizome dataset GeneRIF Biological Term Annotations
Set type: biological term
Association: gene-biological term associations from literature-supported statements describing functions of genes
Measurement: association by literature curation

Genes (17):
TNNI3 EPAS1 MPO RET GRK5 PROM1 NOTCH2 NOTCH1 CLEC10A ELN SOX2 HIF1A SHH DNMT3B LGALS3 NOTCH4 NOTCH3

Gene list: mirrors
